Gene set: Abnormal Cytotoxic T Cell Physiology MP:0005078
Species: Mus musculus
Database: Enrichr library MGI Mammalian Phenotype Level 4 2024
Set type: genes associated with a phenotype
Resource: http://www.informatics.jax.org/

Genes (42):
- B2m (beta-2 microglobulin)
- Batf3 (basic leucine zipper transcription factor, ATF-like 3)
- Bcl10 (B cell leukemia/lymphoma 10)
- Bcl3 (B cell leukemia/lymphoma 3)
- Cd27 (CD27 antigen)
- Cd8a (CD8 subunit alpha)
- Cd8b1 (CD8 subunit beta 1)
- Ctsc (cathepsin C)
- Ebag9 (estrogen receptor-binding fragment-associated gene 9)
- Erap1 (endoplasmic reticulum aminopeptidase 1)
- Fasl (Fas ligand)
- Fas (Fas cell surface death receptor)
- HLA-G
- Ifnar2 (interferon (alpha and beta) receptor 2)
- Ifng (interferon gamma)
- Ifngr1 (interferon gamma receptor 1)
- Ifngr2 (interferon gamma receptor 2)
- Il2 (interleukin 2)
- Il20rb (interleukin 20 receptor beta)
- Irf8 (interferon regulatory factor 8)
- Itgal (integrin alpha L)
- Lmbr1l (limb region 1 like)
- Ly75 (lymphocyte antigen 75)
- Pdcd1lg2 (programmed cell death 1 ligand 2)
- Pla2g2d (phospholipase A2, group IID)
- Prf1 (perforin 1 (pore forming protein))
- Psmb10 (proteasome (prosome, macropain) subunit, beta type 10)
- Ptprcap (protein tyrosine phosphatase receptor type C polypeptide-associated protein)
- Rab27a (RAB27A, member RAS oncogene family)
- Rac2 (Rac family small GTPase 2)
- Relb (Relb proto-oncogene, NFKB subunit)
- Serpinb9 (serine (or cysteine) peptidase inhibitor, clade B, member 9)
- Sh2d1a (SH2 domain containing 1A)
- Stat6 (signal transducer and activator of transcription 6)
- Stx11 (syntaxin 11)
- Tagln2 (transgelin 2)
- Tap2 (transporter 2, ATP-binding cassette, sub-family B (MDR/TAP))
- Tapbp (TAP binding protein)
- Tnf (tumor necrosis factor)
- Tnfaip8l2 (tumor necrosis factor, alpha-induced protein 8-like 2)
- Tnfrsf9 (tumor necrosis factor receptor superfamily, member 9)
- Tnfsf9 (tumor necrosis factor (ligand) superfamily, member 9)
